Compound: FAS LIGAND
Species: Homo sapiens
Database: DGIdb

Targets (11):
- BCL2 (BCL2 apoptosis regulator): NCI
- CASP3 (caspase 3): NCI
- FADD (Fas associated via death domain): NCI
- FAS (Fas cell surface death receptor): GuideToPharmacology, NCI
- FCGR3A (Fc gamma receptor IIIa): NCI
- FCGR3B (Fc gamma receptor IIIb): NCI
- FOXO1 (forkhead box O1): NCI
- LUM (lumican): NCI
- MUC1 (mucin 1, cell surface associated): NCI
- PIK3CG (phosphatidylinositol-4,5-bisphosphate 3-kinase catalytic subunit gamma): NCI
- TP53 (tumor protein p53): NCI
